# Long fingers

Organism: Homo sapiens
Source: Human Phenotype Ontology gene annotations

The middle finger is more than 2 SD above the mean for newborns 27 to 41 weeks EGA or above the 97th centile for children from birth to 16 years of age AND the five digits retain their normal length proportions relative to each other (i.e., it is not the case that the middle finger is the only lengthened digit), or, Fingers that appear disproportionately long compared to the palm of the hand.

Genes with this phenotype in their diseases (72):
- ADAMTSL1 (ADAMTS like 1): Microcephaly-facial dysmorphism-ocular anomalies-multiple congenital anomalies syndrome (ORPHA:521445, frequent)
- ALG12 (ALG12 alpha-1,6-mannosyltransferase): ALG12-CDG (ORPHA:79324, occasional)
- ALG3 (ALG3 alpha-1,3- mannosyltransferase): ALG3-congenital disorder of glycosylation (OMIM:601110)
- AMOTL1 (angiomotin like 1): craniofaciocardiohepatic syndrome (OMIM:621192, 1/1)
- ATXN7L3 (ataxin 7 like 3): Harel-Tora neurodevelopmental syndrome (OMIM:621377, 2/2)
- BCORL1 (BCL6 corepressor like 1): Shukla-Vernon syndrome (OMIM:301029, 3/5)
- BIN1 (bridging integrator 1): Autosomal recessive centronuclear myopathy (ORPHA:169186, occasional)
- BORCS8 (BLOC-1 related complex subunit 8): neurodegeneration, infantile-onset, with optic atrophy and brain abnormalities (OMIM:620987, 1/4)
- CLCN3 (Cl-/H+ antiporter 3): neurodevelopmental disorder with hypotonia and brain abnormalities (OMIM:619512, 1/9)
- CNKSR2 (connector enhancer of kinase suppressor of Ras 2): intellectual developmental disorder, X-linked, syndromic, Houge type (OMIM:301008, 1/1)
- COG7 (component of oligomeric golgi complex 7): COG7-CDG (ORPHA:79333, occasional)
- COL11A1 (collagen type XI alpha 1 chain): Stickler syndrome type 2 (OMIM:604841)
- COL1A2 (collagen type I alpha 2 chain): Cardiac-valvular Ehlers-Danlos syndrome (ORPHA:230851, frequent)
- COL3A1 (collagen type III alpha 1 chain): polymicrogyria with or without vascular-type Ehlers-Danlos syndrome (OMIM:618343)
- COL6A2 (collagen type VI alpha 2 chain): Ullrich congenital muscular dystrophy 1B (OMIM:620727, 1/7)
- CPT2 (carnitine palmitoyltransferase 2): carnitine palmitoyl transferase II deficiency, neonatal form (OMIM:608836)
- CRNKL1 (crooked neck pre-mRNA splicing factor 1): progressive microcephaly with simplified gyral pattern and cerebellar hypoplasia (OMIM:621436, 1/1)
- DHRS3 (dehydrogenase/reductase 3): craniosynostosis-scoliosis syndrome (OMIM:621499, 1/1)
- DOCK3 (dedicator of cytokinesis 3): neurodevelopmental disorder with impaired intellectual development, hypotonia, and ataxia (OMIM:618292, 1/2)
- EBP (EBP cholestenol delta-isomerase): MEND syndrome (ORPHA:401973, frequent); MEND syndrome (OMIM:300960, 1/1)
- EED (embryonic ectoderm development): Cohen-Gibson syndrome (OMIM:617561)
- EFEMP2 (EGF-like fibulin extracellular matrix protein 2): cutis laxa, autosomal recessive, type 1B (OMIM:614437, 1/3)
- ELFN1 (extracellular leucine rich repeat and fibronectin type III domain containing 1): Dursun-Ozgul neurodevelopmental syndrome (OMIM:621344, 2/2)
- FBN1 (fibrillin 1): Neonatal Marfan syndrome (ORPHA:284979, very frequent); progeroid and marfanoid aspect-lipodystrophy syndrome (OMIM:616914, 1/1)
- FLNA (filamin A): Frontometaphyseal dysplasia (ORPHA:1826, very frequent)
- GABRA3 (gamma-aminobutyric acid type A receptor subunit alpha3): epilepsy, X-linked 2, with or without impaired intellectual development and dysmorphic features (OMIM:301091, 2/15)
- GATA2 (GATA binding protein 2): deafness-lymphedema-leukemia syndrome (OMIM:614038, occasional)
- GATAD2B (GATA zinc finger domain containing 2B): severe intellectual disability-poor language-strabismus-grimacing face-long fingers syndrome (OMIM:615074); Severe intellectual disability-poor language-strabismus-grimacing face-long fingers syndrome (ORPHA:363686, frequent)
- GON4L (gon-4 like): Li-Takada-Miyake syndrome (OMIM:621212, 1/1)
- H4C5 (H4 clustered histone 5): Tessadori-Van Haaften neurodevelopmental syndrome 3 (OMIM:619950, 1/17)
- IRX5 (iroquois homeobox 5): craniofacial dysplasia - osteopenia syndrome (OMIM:611174)
- LARS1 (leucyl-tRNA synthetase 1): infantile liver failure syndrome 1 (OMIM:615438, occasional)
- MAP3K7 (mitogen-activated protein kinase kinase kinase 7): Frontometaphyseal dysplasia (ORPHA:1826, very frequent)
- MAPRE2 (microtubule associated protein RP/EB family member 2): skin creases, congenital symmetric circumferential, 2 (OMIM:616734, occasional)
- MED12L (mediator complex subunit 12L): Nizon-Isidor syndrome (OMIM:618872, 2/7)
- NAA10 (N-alpha-acetyltransferase 10, NatA catalytic subunit): Ogden syndrome (OMIM:300855, 1/8)
- NFIX (nuclear factor I X): 19p13.3 microduplication syndrome (ORPHA:447980, frequent); Malan overgrowth syndrome (OMIM:614753, 2/3)
- NPR3 (natriuretic peptide receptor 3): Boudin-Mortier syndrome (OMIM:619543, 2/4)
- NR4A2 (nuclear receptor subfamily 4 group A member 2): Developmental delay-language impairment-dopa responsive dystonia-parkinsonism syndrome due to 2q24 microdeletion (ORPHA:1617, very frequent)
- NSDHL (NAD(P) dependent 3-beta-hydroxysteroid dehydrogenase NSDHL): CK syndrome (ORPHA:251383, very frequent)
- PAPPA2 (pappalysin 2): Short stature, Dauber-Argente type (OMIM:619489, 5/5)
- PCGF2 (polycomb group ring finger 2): turnpenny-fry syndrome (OMIM:618371)
- PHGDH (phosphoglycerate dehydrogenase): Neu-Laxova syndrome 1 (OMIM:256520, 1/3)
- PLAA (phospholipase A2 activating protein): PLAA-associated neurodevelopmental disorder (ORPHA:521426, frequent); neurodevelopmental disorder with progressive microcephaly, spasticity, and brain anomalies (OMIM:617527)
- PMM2 (phosphomannomutase 2): PMM2-CDG (ORPHA:79318, frequent)
- POLR3A (RNA polymerase III subunit A): Wiedemann-Rautenstrauch syndrome (OMIM:264090); Wiedemann-Rautenstrauch syndrome (ORPHA:3455, frequent)
- PSMB8 (proteasome 20S subunit beta 8): proteasome-associated autoinflammatory syndrome 1 (OMIM:256040)
- PTRH2 (peptidyl-tRNA hydrolase 2): neurologic, endocrine, and pancreatic disease, multisystem, infantile-onset 1 (OMIM:616263, 1/2); Infantile multisystem neurologic-endocrine-pancreatic disease (ORPHA:456312, frequent)
- PUF60 (poly(U) binding splicing factor 60): 8q24.3 microdeletion syndrome (ORPHA:508488, occasional)
- RFX7 (regulatory factor X7): intellectual developmental disorder, autosomal dominant 71, with behavioral abnormalities (OMIM:620330, 1/14)
- RNU2-2 (RNA, U2 small nuclear 2): developmental and epileptic encephalopathy 119 (OMIM:621304, 1/1)
- RUSC2 (RUN and SH3 domain containing 2): intellectual developmental disorder, autosomal recessive 61 (OMIM:617773, 1/3)
- RYR1 (ryanodine receptor 1): Autosomal recessive centronuclear myopathy (ORPHA:169186, occasional)
- SLC12A6 (solute carrier family 12 member 6): agenesis of the corpus callosum with peripheral neuropathy (OMIM:218000)
- SMARCA2 (SWI/SNF related BAF chromatin remodeling complex subunit ATPase 2): intellectual disability-sparse hair-brachydactyly syndrome (OMIM:601358, 1/3)
- SMS (spermine synthase): intellectual developmental disorder, X-linked, syndromic, Snyder-Robinson type (OMIM:309583)
- SOX5 (SRY-box transcription factor 5): Lamb-Shaffer syndrome (OMIM:616803, occasional)
- SPEG (striated muscle enriched protein kinase): Autosomal recessive centronuclear myopathy (ORPHA:169186, occasional)
- SPTAN1 (spectrin alpha, non-erythrocytic 1): neuronopathy, distal hereditary motor, autosomal dominant 11 (OMIM:620528, 1/1)
- TBR1 (T-box brain transcription factor 1): Developmental delay-language impairment-dopa responsive dystonia-parkinsonism syndrome due to 2q24 microdeletion (ORPHA:1617, very frequent)
- TBX4 (T-box transcription factor 4): 17q23.1q23.2 microdeletion syndrome (ORPHA:261279, very frequent)
- TMCO1 (transmembrane and coiled-coil domains 1): craniofacial dysmorphism, skeletal anomalies, and impaired intellectual development 1 (OMIM:213980, 6/11)
- TMEM94 (transmembrane protein 94): intellectual developmental disorder with cardiac defects and dysmorphic facies (OMIM:618316, 3/10)
- TPR (translocated promoter region, nuclear basket protein): intellectual developmental disorder, autosomal recessive 79 (OMIM:620393, 1/2)
- TTN (titin): Autosomal recessive centronuclear myopathy (ORPHA:169186, occasional)
- TUBB (tubulin beta class I): skin creases, congenital symmetric circumferential, 1 (OMIM:156610, occasional)
- TWIST1 (twist family bHLH transcription factor 1): Sweeney-Cox syndrome (OMIM:617746, 1/2)
- UBR5 (ubiquitin protein ligase E3 component n-recognin 5): neurodevelopmental disorder with speech delay and behavioral abnormalities (OMIM:621372, 2/2)
- WLS (Wnt ligand secretion mediator): Zaki syndrome (OMIM:619648, 3/8)
- XYLT2 (xylosyltransferase 2): spondylo-ocular syndrome (OMIM:605822, 1/2)
- YY1 (YY1 transcription factor): Gabriele de Vries syndrome (OMIM:617557, 1/10)
- ZMIZ1 (zinc finger MIZ-type containing 1): neurodevelopmental disorder with dysmorphic facies and distal skeletal anomalies (OMIM:618659)

Further genes annotated to more specific terms (274):
TBCK HECTD4 PIGB RPS6KA3 USP9X SMAD4 RNF13 ATP2B1 POR LRRC7 CDKL5 EIF2S3 BCL11A KIFBP CRELD1 SRSF1 DPYSL5 SNIP1 ARVCF ASPH PRR12 MED16 SMARCE1 SH2B1 BMP15
IARS2 MAPK1 TRA2B EFEMP1 SON FBN2 PIEZO2 SLC25A46 JMJD1C VAC14 GNB1 SLC25A12 KATNB1 MYMK PHF6 HEATR3 TRPM3 ADNP VPS13B KDM5C BGN TFE3 SIN3A SLC2A10 MTM1
ACTG2 SMAD3 CHD4 CNOT3 NR5A1 SLC6A1 ZDHHC9 COL2A1 FBXO11 ACSL4 NR2F1 PRKAR1B HDAC8 ZEB2 TP53RK SLC32A1 HUWE1 PTCH2 JKAMP B4GALT7 SLC39A13 CRLF1 SETD1B SCN9A ALG14
NAA80 RBSN KIF1A ZSWIM7 COL12A1 UPF3B SEC24C DDX6 GNB2 DPAGT1 PHF21A HIRA CNTN1 SOX6 HERC1 SIM1 UFD1 C1R PAX1 NARS1 SVBP MED12 TCF20 RETREG1 FBXO22
CLP1 CHST14 ABL1 PHF8 DPH5 TRIO EBF3 CTCF UGGT1 SPEN GJB4 GJA1 RPL10 MYOD1 AMER1 KMT2C ACBD6 SUFU GJB3 UNC80 TGFB3 SPOP MAGEL2 EXOSC5 ZNHIT3
COPB1 TGFBR1 LAGE3 HNRNPH2 PRKG1 KCNE5 SATB2 SLC13A1 MYLK SPIDR HIVEP2 RAB11B GP1BB AEBP1 WASF1 GTPBP1 H3-3A MRPS22 PRDM5 TRAPPC9 FGFR3 NELFA B3GALT6 SMC1A CHRNG
HEY2 ASXL3 DYRK1A MFAP5 ARX FOXE3 PRIM1 TCF4 RREB1 CBS PIGA BRF1 OSGEP KDM1A MOCS3 BCR ODC1 MAT2A CYP26B1 CTSC PQBP1 ZMYM2 RNU4-2 ACTA2 GATA4
IPO8 ARID2 CPLX1 KDM2B LETM1 PIGV KMT2A FBLN5 GPR101 REL THSD4 LMNB2 DONSON PSMC3IP FARSA MAP1B MSH4 DLG4 PIGN SLC4A10 CDC42 ELN PYCR2 CRKL LAS1L
NPR2 UBE3B EMILIN1 FEM1B COMT PSMD12 PUM1 SLC6A11 GTPBP2 RUNX2 PTCH1 KDSR CCDC88A OTUD6B AHDC1 FGFR2 TNNT3 NKAP ASXL1 CTBP1 SKI H3-3B TELO2 NUP107 ECE1
XPO1 EXOC6B BMP1 KMT2E EHMT1 AMMECR1 PEPD ATRX AIP BRD4 FIGLA FSHR BNC1 ZFX RNU5B-1 DLX5 WNK1 CCNK NSD2 TGFBR2 SMARCAD1 MYH11 CDC42BPB YRDC PHIP
TBX1 PIGG SMAD2 TGFB2 KIF7 LOX MAF ZNF469 DSE PLOD1 STUB1 DHX30 GNAI1 CIC INPPL1 NDC1 RECQL POLR3H SUPT16H MTHFS FIG4 HNRNPH1 NALCN SCARF2

Identifier: HP:0100807
Parent terms: is a Abnormal finger morphology
Child terms with annotated genes: Arachnodactyly (137); Tapered finger (170)
